Organism: Homo sapiens
Source: Rat Genome Database disease ontology annotations
Evidence codes: EXP inferred from experiment; IAGP association of genotype and phenotype; ISS sequence or structural similarity

Genes annotated directly (1):
- SOX9 (SRY-box transcription factor 9): EXP from CTD; IAGP from ClinVar; IAGP from OMIM; 16 more

Disease: campomelic dysplasia
An osteochondrodysplasia that has material basis in heterozygous mutation in the SOX9 gene on chromosome 17q24 and that is characterized by congenital shortness and bowing of long tubular bones, especially in the lower extremities, as well as by hypoplastic scapulae, narrow iliac wings, and nonmineralized thoracic pedicles.
Identifier: DOID:0050463
Synonyms: campomelic dwarfism; campomelic dysplasias; campomelic syndrome; campomelic syndromes; camptomelic dysplasia; CMD1
Parent terms: is a autosomal dominant disease; is a osteochondrodysplasia; is a Musculoskeletal Abnormalities
Child terms with annotated genes: Campomelic Dysplasia with Autosomal Sex Reversal (1)
